Organism: Drosophila melanogaster
Source: Alliance of Genome Resources curated wild-type expression

Genes expressed here (10):
- btl (breathless): (adult stage, in situ reporter) PMID:29565247
- sprt (sprite): (adult stage, in situ reporter) PMID:29565247
- flz (filzig): (adult stage, in situ reporter) PMID:29565247
- geko (geko): (adult stage, in situ reporter) PMID:29565247
- Cad96Ca (Cadherin 96Ca): (adult stage, in situ reporter) PMID:29565247
- ex (expanded): (adult stage, in situ reporter) PMID:29565247
- Samuel (SAM-motif ubiquitously expressed punctatedly localized protein): (adult stage, in situ reporter) PMID:29565247
- Frl (Formin-like): (adult stage, in situ reporter) PMID:29565247
- emp (epithelial membrane protein): (adult stage, in situ reporter) PMID:29565247
- Tsf1 (Transferrin 1): (adult stage, immunohistochemistry) PMID:35781032

Further genes annotated to more specific terms (23):
- ppk10 (pickpocket 10)
- ImpL2 (Ecdysone-inducible gene L2)
- bnl (branchless)
- Oamb (Octopamine receptor in mushroom bodies)
- Shark (SH2 ankyrin repeat kinase)
- trh (trachealess)
- Nach (nach)
- L (Lobe)
- Moe (Moesin)
- Phm (Peptidylglycine-alpha-hydroxylating monooxygenase)
- TyrRII (Tyramine receptor II)
- sc (scute)
- Octbeta1R (Octopamine beta1 receptor)
- Ser (Serrate)
- dsx (doublesex)
- rk (rickets)
- TyrR (Tyramine receptor)
- dimm (dimmed)
- Octbeta3R (Octopamine beta3 receptor)
- Kdm2 (Lysine demethylase 2)
- Octbeta2R (Octopamine beta2 receptor)
- vvl (ventral veins lacking)
- drd (drop dead)

Structure: adult tracheal system
Tracheal system of the adult. It retains the same basic pattern of the larval tracheal system, except for the presence of air sacs and the disappearance of the last tracheal segment. It is composed of nine tracheal metameres.
Identifier: FBbt:00003037
Parent terms: is a tracheal system; part of adult
Child terms with annotated genes: adult tracheal section (19); adult spiracle (3); adult peritracheal PM cell (3)
